PMC5049997-mmc1.xlsx-Supplementary Table 1 up-Supplementary Table 1 Transcripts That Significantly Increase With Cancer Therapy
Homo sapiens, Enrichr library Rummagene signatures

Study: PMC5049997
Set type: gene sets mined from supplementary tables of open-access papers
Resource: https://rummagene.com/

Labelled up (155):
LILRA2, CEP55, BFSP1, DTL, FCGR2B, LILRB5, FCGR2C, KIR2DL5B, G0S2, OSBPL5, KCNK5, SEMA7A, RRM2, TICRR, ZNF683, GPR153, RASGEF1A, DSP, ADRB2, KIR2DS5, H3C14, IFNG, TBX21, XCL1, CARMIL3,
KIR2DP1, VCAM1, GLB1L2, TPX2, ADGRG5, MSC, KIR2DS1, LILRA4, FCGR3A, KLRC1, FREM2, CDCA2, XCL2, PRSS23, CDCA7, CLEC4E, KIR2DS4, SLC1A7, DAPK1, CD8A, NUAK1, PRF1, PDLIM1, KLRD1, ADGRG1,
ASCL2, KLRC4-KLRK1, LAG3, EOMES, ZEB2, LILRA6, FBLN2, CKAP2L, SLC25A29, H3C13, KDM5D, LILRA1, FASLG, ZNF462, SPON2, FCGR2A, CERCAM, IFI27L2, STYK1, KIR2DL5A, CD160, PIF1, KIR2DS3, XPNPEP2, SLAMF8,
PLEK, PHOSPHO1, JCHAIN, KIF19, KIR3DL1, KIR2DL3, FGR, CD8B2, MLC1, ATP8B4, SLAMF7, PTGDR, KIR3DL2, ITGB8, B3GAT1, H3C15, FCRL6, ONECUT2, NMUR1, TSHZ3, KLRK1, KIR2DL1, B4GALT2, COLGALT2, KIR3DL3,
FCGR3B, CYRIA, PHACTR1, KIR2DL2, BEND4, GZMB, LILRA3, ARHGEF28, KIR2DS2, CD8B, HMGA2, PRR5L, MKI67, PLOD1, PTGS2, OASL, GZMH, CCL4L1, PIK3R3, CDKN2A, HLA-DQA2, IFIT3, CCL4, IFI27L1, KIR3DS1,
KIR3DP1, SH2D1B, PDGFD, CCL4L2, PDGFRB, IFI27, MYO3B, CLIC3, LILRB1, ANLN, PCLAF, RGS9, CX3CR1, LGR6, TTC38, KIR2DL4, LILRB2, CMKLR1, TOGARAM2, TMEM63C, ELOVL6, TNFRSF9, RASSF4, HLA-DQA1, PLCG2,
KLRC4, SLCO4C1, GOLIM4, NKG7, STK33
